Organism: Homo sapiens
Source: miEAA, GO Annotations indirect mature

microRNAs (35):
- hsa-miR-1-3p
- hsa-miR-1207-5p
- hsa-miR-1225-3p
- hsa-miR-124-3p
- hsa-miR-133a-3p
- hsa-miR-133b
- hsa-miR-181d-3p
- hsa-miR-1909-3p
- hsa-miR-192-5p
- hsa-miR-3179
- hsa-miR-3191-3p
- hsa-miR-329-5p
- hsa-miR-3943
- hsa-miR-4313
- hsa-miR-4464
- hsa-miR-4655-5p
- hsa-miR-4662a-5p
- hsa-miR-4731-3p
- hsa-miR-4748
- hsa-miR-4763-3p
- hsa-miR-4801
- hsa-miR-486-3p
- hsa-miR-507
- hsa-miR-557
- hsa-miR-5589-3p
- hsa-miR-6089
- hsa-miR-6511b-5p
- hsa-miR-6721-5p
- hsa-miR-6722-3p
- hsa-miR-6795-3p
- hsa-miR-6803-3p
- hsa-miR-6811-5p
- hsa-miR-6827-5p
- hsa-miR-6864-5p
- hsa-miR-7515

microRNA set: HCN channel complex (GO:0098855)
